GO term: proepicardium development
Species: Mus musculus
Database: Gene Ontology annotations
Description: The progression of the proepicardium from its formation to the mature structure. The proepicardium is an outpouching of the septum transversum.
Identifier: GO:0003342
Parent terms: is a mesenchyme development; part of septum transversum development
Aspect: biological process
Evidence codes: IMP mutant phenotype

Genes annotated directly (2):
- Nkx2-5 (NK2 homeobox 5): acts upstream of or within, IMP (results in development of septum transversum non-hepatic component) PMID:18722343
- Zfp36l1 (zinc finger protein 36, C3H type-like 1): acts upstream of or within, IMP PMID:15226444

Shown not to apply (1):
- Tgfbr1 (transforming growth factor, beta receptor I): involved in, IMP PMID:18718461
